Organism: Homo sapiens
Source: DoRothEA
Confidence scale: A (highest, curated) to E (lowest, predicted from motifs or co-expression)

Confidence C, negative mode of regulation (21):
- SPON2 (spondin 2)
- AP3D1 (adaptor related protein complex 3 subunit delta 1)
- PTPRJ (protein tyrosine phosphatase receptor type J)
- GAS7 (growth arrest specific 7)
- ADGRA2 (adhesion G protein-coupled receptor A2)
- CDYL (chromodomain Y like)
- IGF1R (insulin like growth factor 1 receptor)
- ARSB (arylsulfatase B)
- AEBP1 (AE binding protein 1)
- KCNN3 (potassium calcium-activated channel subfamily N member 3)
- SYNE2 (spectrin repeat containing nuclear envelope protein 2)
- ELF4 (E74 like ETS transcription factor 4)
- BAZ2A (bromodomain adjacent to zinc finger domain 2A)
- LSP1 (lymphocyte specific protein 1)
- SH3KBP1 (SH3 domain containing kinase binding protein 1)
- MYLK (myosin light chain kinase)
- PACS1 (phosphofurin acidic cluster sorting protein 1)
- PLCL2 (phospholipase C like 2)
- ALDH1A2 (aldehyde dehydrogenase 1 family member A2)
- PCDHGC3 (protocadherin gamma subfamily C, 3)
- ADAM33 (ADAM metallopeptidase domain 33)

Transcription factor: BHLHE22 (basic helix-loop-helix family member e22)
